Organism: Homo sapiens
Source: miEAA, GO Annotations indirect mature

microRNAs (22):
hsa-miR-1-3p, hsa-miR-1275, hsa-miR-193b-5p, hsa-miR-197-3p, hsa-miR-30a-3p, hsa-miR-30d-3p, hsa-miR-30e-3p, hsa-miR-4260, hsa-miR-4291, hsa-miR-4310, hsa-miR-450a-2-3p, hsa-miR-4665-5p, hsa-miR-5572, hsa-miR-6503-3p, hsa-miR-6751-5p, hsa-miR-6752-5p, hsa-miR-6803-5p, hsa-miR-6835-5p, hsa-miR-6842-5p, hsa-miR-7109-5p, hsa-miR-7110-5p, hsa-miR-7157-5p

microRNA set: positive regulation of skeletal muscle contraction by regulation of release of sequestered calcium ion (GO:0014810)
